Organism: Homo sapiens
Source: ChEA3 tissue library, fibroblast
Content: genes co-expressed with the factor in samples of this tissue

Co-expressed genes (300):
CHST5, RPGRIP1, AC073055.2, WNT3, CACNG2, RUNX3, PAX5, PAK3, NEUROD1, RNASEH2B, GPR85, SPATA31D5P, FGF8, CD47, PDGFA, RP11-43P5.1, MARVELD2, ERCC4, RAD54L2, NWD2, USP17L7, C3P1, RP11-93O17.2, CT476828.20, CT476828.21,
CT476828.5, KLF2P4, NLGN3, AC009299.4, RP11-113I24.1, SRCIN1, RP11-473P24.2, SYT14, OR6C2, OR5H1, TTC7B, KCNJ1, ECM1P1, MYOG, FOXD4L5, PTGIR, TIAL1, DCUN1D3, FGF18, MYO9A, ADH6, SLC6A5, ZNF100, BCDIN3D, KIAA1210,
SENP2, PRLHR, USP49, APOA5, TRPM4, CNKSR2, CDC27P1, RBMXL3, RP11-321E2.2, CICP11, ATP7A, DUX4L19, CTSLP2, PPM1N, OR4E1, AC068279.3, MTND4P31, GRIN2B, RP11-354K4.1, ACTG1P22, REXO1L5P, RP11-261B23.2, DUX4L26, DNAI2, TNFRSF13C,
RP11-54P19.1, OR5BR1P, LOXHD1, MTND1P5, SSX6P, GPR6, GRIN2A, PDYN, PPP4R3C, DRD5P2, SLC6A7, EFR3B, DEFB132, CICP20, AL513523.1, AL513523.2, SPATA31E2P, RP5-994D16.11, TLX1, LRIT1, SLC9B1P2, DSPP, CRISP1, RESP18, NBPF4,
CTC-429C10.7, TEKT1, SLC17A3, MAP3K19, CENPIP1, OR10J5, USP17L11, LRRC37A, CTD-2369P2.10, TCP10L2, MTND4P23, LIPF, ELAVL3, CES3, UMOD, HMGN1P14, OSBPL9P4, MROH4P, NLRP6, OR5B19P, GRM3, CYP2C19, TLR12P, AC068042.1, RAD51C,
ROCK1P1, ZNF652, TIMM50, GRK1, AC004899.3, CDKAL1, RP11-49K24.9, FAM90A12, CST9, ITIH6, RALYL, APOBEC1, FAM47B, LPA, RPSAP34, SLC22A8, PPP1R26P4, MUC2, SULT1A1, ZNF804B, MIOXP1, AC079355.1, OR6P1, C10orf67, LACTBL1,
SDC3, SLC66A2P1, TOX4, ABC7-42418200C9.1, OR8G2P, SLC22A24, FMR1, PCDH9, TRIM41, BPIFB6, PGBD4, TRBV7-8, CXCR2P1, VAMP2, PTCD2P2, MON1B, TRPC2, ABC9-43961700F1.1, TGM7, ZNF578, RP11-795A2.2, OR2Z1, TRIM53AP, HAUS5, OR2Y1,
RP11-404F10.6, FAM110B, KRTAP6-3, REXO1L3P, RP11-308D16.2, OR51S1, CCR4, MIA2, NLRP2B, APOC2, FADS3, FAM90A24, RP11-87O11.1, AGGF1P7, NLRP13, PCDH17, ZNF971P, OR4P1P, CPNE6, ITGAX, NXF4, OR51B8P, PCDHB1, UBTFL9, CTNNA3,
C16orf54, C11orf42, KCNA6, REXO1L12P, ZNF70, ASAP1, ANKS1B, RP11-111A24.2, RP11-314A15.3, MTHFD2P1, FBXL17, BNIP5, KCNJ3, GOLGA8CP, CNTN2, CCDC187, MTND1P31, TRBV21-1, ISX, SNX33P1, MTCO1P1, CELF4, KRTAP9-12P, REXO1L1P, OR5AK2,
CASR, AF146191.8, ZNF333, RP11-535N6.2, OR1G1, SUPT20HL2, OR10J9P, RP11-321E2.8, ARID3A, ZNF541, DAW1, CNR2, OR10D5P, AQP12B, OR5K3, CTC-344H19.6, RP11-81M19.1, GPR35, RCBTB2P1, CT47A12, SCUBE1, GPR42, ZNF299P, PKHD1, CBFA2T3,
IGFL1P2, MGAT4D, VN1R36P, MS4A13, MC3R, TBC1D3B, TMIGD1, PCNX2, CROCCP1, NMD3, GOLGA8J, CCER1, ACTL9, OR5BL1P, OTP, AC005758.1, ABCC8, OR5M8, MAGEB4, CADM2, OR4K1, TCP11X2, NF1P9, CFAP47, AC000362.1,
TRIM64B, SPTA1, CICP18, RP11-566K19.8, RP11-59E19.3, AQP2, DNASE1, FABP5P14, MARVELD3, USP17L6P, BMP6P1, SHOX, OR4A4P, LCN6, SLC16A1P1, RP11-815J4.5, KRT125P, MAGEB16, RP11-90K18.1, RP11-542E6.3, GPATCH2, RP11-536C10.10, SERPINA7, NTF6G, RPL12P45

Transcription factor: AHDC1 (AT-hook DNA binding motif containing 1)
